Set: acute coronary syndrome
Species: Homo sapiens
Database: Harmonizome dataset GAD Gene-Disease Associations
Description: A disorder characterized by signs and symptoms related to acute ischemia of the myocardium secondary to coronary artery disease. The clinical presentation covers a spectrum of heart diseases from unstable angina to myocardial infarction. (Experimental Factor Ontology, EFO_0005672)
Set type: disease
Association: gene-disease associations curated from genetic association studies
Measurement: genetic association by data aggregation from genome-wide association and other genetic association studies

Genes (47):
ACE2, PGBD1, LDLR, ADH1B, ARFGEF1, PROC, IL6, TLR4, CX3CR1, CYP2C19, MMP9, THBD, HMGCR, CETP, PPARA, FGB, PCSK9, NOS3, ITGB3, APOE, F3, ADH1C, ADRB2, APOB, SLCO1B1,
ITGA2, ADRA2A, TNFRSF4, PPARG, PSMB9, ADRB1, F12, IL10, ABCB1, CXCL5, GP6, CYP1A1, FTO, PSMB8, CYP2J2, CD40, CYP3A5, IFNG, IL1B, P2RY12, IL1RN, CYP3A4
